Organism: Homo sapiens
Source: Enrichr library CellMarker 2024
Set type: marker genes of a cell type
Resource: http://bio-bigdata.hrbmu.edu.cn/CellMarker/

Genes (27):
- CASP3 (caspase 3)
- CD34 (CD34 molecule)
- CD44 (CD44 molecule (IN blood group))
- CD82 (CD82 molecule)
- CD9 (CD9 molecule)
- CHRNA1 (cholinergic receptor nicotinic alpha 1 subunit)
- CSPG4 (chondroitin sulfate proteoglycan 4)
- CXCR4 (C-X-C motif chemokine receptor 4)
- DAG1 (dystroglycan 1)
- EGR1 (early growth response 1)
- HES1 (hes family bHLH transcription factor 1)
- HEY1 (hes related family bHLH transcription factor with YRPW motif 1)
- KDR (kinase insert domain receptor)
- KIT (KIT proto-oncogene, receptor tyrosine kinase)
- KLF4 (KLF transcription factor 4)
- MEF2C (myocyte enhancer factor 2C)
- MYG1 (MYG1 exonuclease)
- NANOG (Nanog homeobox)
- NCAM1 (neural cell adhesion molecule 1)
- NDRG2 (NDRG family member 2)
- PAX7 (paired box 7)
- PROM1 (prominin 1)
- RUNX1 (RUNX family transcription factor 1)
- SOX8 (SRY-box transcription factor 8)
- SPRY1 (sprouty RTK signaling antagonist 1)
- THY1 (Thy-1 cell surface antigen)
- VCAM1 (vascular cell adhesion molecule 1)

Set: Stem Cell Muscle Human
